SB-708999
Homo sapiens, Probes & Drugs

Targets (4):
- CDC42BPG (CDC42 binding protein kinase gamma): inhibitor; biochemical pActivity 5.76
- GSK3A (glycogen synthase kinase 3 alpha): biochemical pActivity 6.37
- GSK3B (glycogen synthase kinase 3 beta): biochemical pActivity 6.37
- HSPE1 (heat shock protein family E (Hsp10) member 1): inhibitor; biochemical pActivity 6.53
